Set: HYDROXYCHLOROQUINE-UP SARS-COV-2-S7-1
Species: Homo sapiens
Database: Enrichr library Enrichr Users Contributed Lists 2020
Set type: gene lists contributed by users
Resource: https://maayanlab.cloud/Enrichr

Up-regulated or higher (32):
- FTL (ferritin light chain)
- IRF1 (interferon regulatory factor 1)
- BAK1 (BCL2 antagonist/killer 1)
- APOL1 (apolipoprotein L1)
- IL15RA (interleukin 15 receptor subunit alpha)
- CCL2 (C-C motif chemokine ligand 2)
- IFITM3 (interferon induced transmembrane protein 3)
- NFKBIA (NFKB inhibitor alpha)
- APOL6 (apolipoprotein L6)
- IFITM2 (interferon induced transmembrane protein 2)
- SOD2 (superoxide dismutase 2)
- TMEM176B (transmembrane protein 176B)
- APOL2 (apolipoprotein L2)
- PSMB8 (proteasome 20S subunit beta 8)
- TMEM176A (transmembrane protein 176A)
- PSMB10 (proteasome 20S subunit beta 10)
- HSPA1A (heat shock protein family A (Hsp70) member 1A)
- MT2A (metallothionein 2A)
- IRF7 (interferon regulatory factor 7)
- UBE2L6 (ubiquitin conjugating enzyme E2 L6)
- NINJ1 (ninjurin 1)
- MT1X (metallothionein 1X)
- NAMPT (nicotinamide phosphoribosyltransferase)
- TAP1 (transporter 1, ATP binding cassette subfamily B member)
- SLC18B1 (solute carrier family 18 member B1)
- IER3 (immediate early response 3)
- CNP (2',3'-cyclic nucleotide 3' phosphodiesterase)
- UPP1 (uridine phosphorylase 1)
- NLRC5 (NLR family CARD domain containing 5)
- UBA7 (ubiquitin like modifier activating enzyme 7)
- PIM3 (Pim-3 proto-oncogene, serine/threonine kinase)
- DTX3L (deltex E3 ubiquitin ligase 3L)
